Organism: Rattus norvegicus
Source: Alliance of Genome Resources disease annotations
Evidence codes: IEA electronic annotation

Associated genes (1):
- Gcnt2 (glucosaminyl (N-acetyl) transferase 2): implicated via orthology, IEA based on GCNT2 (Hsa)

Disease: cataract 13 with adult i phenotype
A cataract that has material basis in homozygous or compound heterozygous mutation in the GCNT2 gene on chromosome 6p24.
Identifier: DOID:0110242
Synonyms: adult i blood group phenotype; Adult i Blood Group with Congenital Cataract; ADULT i BLOOD GROUP WITH OR WITHOUT CONGENITAL CATARACT; CTRCT13; GCNT2-RELATED CONDITION
Parent terms: is a autosomal recessive disease; is a cataract
